Hyas araneus: curated Gene Ontology annotations
Source: UniProt-GOA
Evidence codes: IDA direct assay; ISS sequence or structural similarity

defense response to Gram-negative bacterium (biological process, GO:0050829)
- C4NZN9 (Hyastatin): involved in, IDA PMID:19487032

defense response to Gram-positive bacterium (biological process, GO:0050830)
- C4NZN9: involved in, IDA PMID:19487032

defense response to bacterium (biological process, GO:0042742)
- A6XMY0 (Arasin 1): involved in, IDA PMID:17658600; involved in, IDA PMID:23326415

defense response to fungus (biological process, GO:0050832)
- C4NZN9: involved in, IDA PMID:19487032
- A6XMY0: involved in, IDA PMID:23326415

killing of cells of another organism (biological process, GO:0031640)
- A6XMY0: involved in, IDA PMID:17658600; involved in, IDA PMID:23326415

cytoplasm (cellular component, GO:0005737)
- C4NZN9: located in, ISS PMID:10639333
